Organism: Homo sapiens
Source: miEAA, miRPathDB GO Biological process mature

microRNAs (4):
hsa-miR-125b-1-3p hsa-miR-199a-3p hsa-miR-199a-5p hsa-miR-448

microRNA set: dendritic spine maintenance
